# N-Glycan biosynthesis

Organism: Homo sapiens
Source: miEAA, KEGG mature

microRNAs (752):
hsa-miR-6884-5p, hsa-miR-559, hsa-miR-769-5p, hsa-miR-4662a-5p, hsa-miR-548a-3p, hsa-miR-7152-5p, hsa-miR-4779, hsa-miR-18a-3p, hsa-miR-23a-5p, hsa-miR-4521, hsa-miR-548k, hsa-miR-7703, hsa-miR-15b-3p, hsa-miR-4495, hsa-miR-3611, hsa-miR-1305, hsa-miR-4713-5p, hsa-miR-6499-3p, hsa-miR-6070, hsa-miR-381-3p, hsa-miR-6785-5p, hsa-miR-548aj-3p, hsa-miR-7162-3p, hsa-miR-6516-5p, hsa-miR-5008-5p,
hsa-miR-938, hsa-miR-375-3p, hsa-miR-190a-3p, hsa-miR-5698, hsa-miR-4524a-3p, hsa-miR-3622a-5p, hsa-miR-424-3p, hsa-miR-548m, hsa-miR-8058, hsa-miR-222-3p, hsa-miR-4762-5p, hsa-miR-500a-3p, hsa-miR-6733-5p, hsa-miR-6165, hsa-miR-1257, hsa-miR-3681-3p, hsa-miR-1304-3p, hsa-miR-548z, hsa-miR-4766-5p, hsa-miR-6724-5p, hsa-miR-6799-5p, hsa-miR-6729-5p, hsa-miR-532-3p, hsa-miR-7111-5p, hsa-miR-6772-5p,
hsa-miR-1255b-5p, hsa-miR-4729, hsa-miR-29a-5p, hsa-miR-4668-3p, hsa-miR-4775, hsa-miR-6862-5p, hsa-miR-767-5p, hsa-miR-3074-5p, hsa-miR-6771-3p, hsa-miR-891a-3p, hsa-miR-328-3p, hsa-miR-454-3p, hsa-miR-3916, hsa-miR-6871-5p, hsa-miR-5582-5p, hsa-miR-6736-3p, hsa-miR-6777-5p, hsa-miR-6775-5p, hsa-miR-548s, hsa-miR-3689b-3p, hsa-miR-4693-5p, hsa-miR-4274, hsa-miR-3167, hsa-miR-6758-5p, hsa-miR-504-3p,
hsa-let-7f-1-3p, hsa-miR-7854-3p, hsa-miR-484, hsa-miR-3666, hsa-miR-125a-3p, hsa-miR-3187-3p, hsa-miR-197-5p, hsa-miR-6885-3p, hsa-miR-4306, hsa-miR-7161-3p, hsa-miR-939-3p, hsa-miR-4753-5p, hsa-miR-26a-5p, hsa-miR-664a-5p, hsa-miR-323b-3p, hsa-miR-4312, hsa-miR-23b-5p, hsa-miR-376a-2-5p, hsa-miR-6787-3p, hsa-miR-6858-5p, hsa-miR-6849-3p, hsa-miR-4294, hsa-miR-6131, hsa-miR-764, hsa-miR-6769b-5p,
hsa-miR-3941, hsa-miR-548o-5p, hsa-miR-642b-5p, hsa-miR-4501, hsa-miR-98-3p, hsa-miR-6806-3p, hsa-miR-548ay-5p, hsa-miR-6746-5p, hsa-miR-455-3p, hsa-miR-3133, hsa-miR-450a-1-3p, hsa-miR-3925-3p, hsa-miR-409-3p, hsa-miR-122-5p, hsa-miR-4689, hsa-miR-335-5p, hsa-miR-6887-5p, hsa-miR-6832-5p, hsa-miR-376a-5p, hsa-miR-5011-5p, hsa-miR-19a-3p, hsa-miR-302d-3p, hsa-miR-431-3p, hsa-miR-5590-3p, hsa-miR-6891-3p,
hsa-miR-6742-5p, hsa-miR-34a-5p, hsa-miR-4789-5p, hsa-miR-552-3p, hsa-let-7a-3p, hsa-miR-7155-3p, hsa-miR-544b, hsa-miR-384, hsa-miR-3976, hsa-miR-6738-3p, hsa-miR-4793-3p, hsa-miR-5010-3p, hsa-miR-324-5p, hsa-miR-548ar-3p, hsa-miR-5089-5p, hsa-miR-6807-5p, hsa-miR-1225-3p, hsa-miR-8082, hsa-miR-1224-3p, hsa-miR-296-5p, hsa-miR-574-5p, hsa-miR-5586-5p, hsa-miR-1227-3p, hsa-miR-5004-3p, hsa-miR-548as-5p,
hsa-miR-519e-5p, hsa-miR-548au-5p, hsa-miR-149-5p, hsa-miR-377-5p, hsa-miR-6744-5p, hsa-miR-6778-5p, hsa-miR-548y, hsa-miR-6883-5p, hsa-miR-19b-3p, hsa-miR-3934-5p, hsa-miR-563, hsa-miR-379-3p, hsa-miR-4731-3p, hsa-miR-216a-5p, hsa-miR-4772-3p, hsa-miR-7156-5p, hsa-miR-548b-5p, hsa-miR-433-5p, hsa-miR-4435, hsa-miR-655-5p, hsa-miR-1245a, hsa-miR-7-5p, hsa-miR-3606-3p, hsa-miR-3689d, hsa-miR-127-5p,
hsa-miR-539-5p, hsa-miR-6511b-3p, hsa-miR-6752-3p, hsa-miR-25-3p, hsa-miR-6895-5p, hsa-miR-324-3p, hsa-miR-3150b-3p, hsa-miR-519c-3p, hsa-miR-6756-5p, hsa-miR-3672, hsa-miR-23b-3p, hsa-miR-1972, hsa-miR-150-5p, hsa-miR-4644, hsa-miR-6513-3p, hsa-miR-548u, hsa-miR-4266, hsa-miR-18a-5p, hsa-miR-125a-5p, hsa-miR-5009-5p, hsa-miR-30a-5p, hsa-miR-5195-3p, hsa-miR-548h-5p, hsa-miR-4504, hsa-miR-4425,
hsa-miR-3173-3p, hsa-miR-892a, hsa-miR-4717-3p, hsa-miR-4316, hsa-miR-100-5p, hsa-miR-548aq-3p, hsa-miR-4252, hsa-miR-3619-5p, hsa-miR-6124, hsa-miR-576-3p, hsa-miR-223-5p, hsa-miR-6805-3p, hsa-miR-410-3p, hsa-miR-3973, hsa-miR-4659b-5p, hsa-miR-4438, hsa-miR-221-5p, hsa-miR-765, hsa-miR-6805-5p, hsa-miR-6134, hsa-miR-6754-5p, hsa-miR-32-5p, hsa-miR-4726-3p, hsa-miR-1911-3p, hsa-miR-541-5p,
hsa-miR-548bb-3p, hsa-miR-136-5p, hsa-miR-4704-3p, hsa-miR-6780b-5p, hsa-miR-3157-5p, hsa-miR-6086, hsa-miR-4465, hsa-miR-7-1-3p, hsa-miR-887-5p, hsa-miR-124-3p, hsa-miR-4793-5p, hsa-miR-1-5p, hsa-miR-27a-3p, hsa-miR-96-5p, hsa-miR-130a-5p, hsa-miR-6769a-5p, hsa-miR-4519, hsa-miR-6867-5p, hsa-miR-30d-5p, hsa-miR-548x-3p, hsa-miR-5192, hsa-miR-3688-5p, hsa-miR-4477a, hsa-miR-1287-3p, hsa-miR-6788-5p,
hsa-miR-548ab, hsa-miR-139-3p, hsa-miR-15a-5p, hsa-miR-4688, hsa-miR-4742-3p, hsa-miR-513a-3p, hsa-miR-588, hsa-miR-6739-5p, hsa-miR-3121-3p, hsa-miR-4695-3p, hsa-miR-4696, hsa-miR-185-5p, hsa-miR-302b-3p, hsa-miR-4723-5p, hsa-miR-3689a-3p, hsa-miR-4257, hsa-miR-6072, hsa-miR-4801, hsa-miR-5685, hsa-miR-6766-5p, hsa-miR-6870-5p, hsa-miR-1252-5p, hsa-miR-548ar-5p, hsa-miR-548az-3p, hsa-miR-877-3p,
hsa-miR-8079, hsa-miR-539-3p, hsa-miR-6856-5p, hsa-miR-6815-5p, hsa-miR-6864-3p, hsa-miR-660-3p, hsa-miR-142-3p, hsa-miR-30c-2-3p, hsa-miR-575, hsa-miR-3529-3p, hsa-miR-3924, hsa-miR-195-5p, hsa-miR-4701-5p, hsa-miR-6878-5p, hsa-miR-214-3p, hsa-miR-876-5p, hsa-miR-1288-5p, hsa-miR-4763-3p, hsa-miR-495-3p, hsa-miR-367-3p, hsa-miR-373-3p, hsa-miR-940, hsa-miR-606, hsa-miR-6872-3p, hsa-miR-4530,
hsa-miR-548av-5p, hsa-miR-513c-3p, hsa-miR-485-5p, hsa-miR-873-5p, hsa-miR-92a-3p, hsa-miR-8055, hsa-miR-6891-5p, hsa-miR-186-3p, hsa-miR-1261, hsa-miR-548i, hsa-miR-4797-5p, hsa-miR-6779-5p, hsa-miR-103a-3p, hsa-miR-130b-3p, hsa-miR-4267, hsa-miR-3125, hsa-miR-5187-5p, hsa-miR-1297, hsa-miR-3929, hsa-miR-6790-3p, hsa-miR-6808-5p, hsa-miR-6859-5p, hsa-miR-548at-5p, hsa-miR-4733-5p, hsa-miR-558,
hsa-miR-6797-5p, hsa-miR-6855-5p, hsa-miR-1291, hsa-miR-519d-5p, hsa-miR-548f-3p, hsa-miR-6511a-3p, hsa-miR-497-3p, hsa-miR-30e-5p, hsa-miR-1273c, hsa-miR-4789-3p, hsa-miR-380-5p, hsa-miR-125b-5p, hsa-miR-582-5p, hsa-miR-2682-3p, hsa-miR-548am-5p, hsa-miR-380-3p, hsa-miR-635, hsa-miR-6505-3p, hsa-miR-4749-3p, hsa-miR-10b-5p, hsa-miR-26b-5p, hsa-miR-4283, hsa-miR-4286, hsa-miR-6502-3p, hsa-miR-924,
hsa-miR-6781-3p, hsa-miR-378a-5p, hsa-miR-548h-3p, hsa-miR-548bb-5p, hsa-miR-3664-5p, hsa-miR-4728-5p, hsa-miR-1913, hsa-let-7b-3p, hsa-miR-147a, hsa-miR-3121-5p, hsa-miR-519a-3p, hsa-miR-7977, hsa-miR-92b-3p, hsa-miR-4496, hsa-miR-2116-3p, hsa-miR-548ae-5p, hsa-miR-4712-3p, hsa-miR-3679-3p, hsa-miR-6818-5p, hsa-miR-6742-3p, hsa-miR-6731-5p, hsa-miR-548ad-5p, hsa-miR-301a-3p, hsa-miR-4716-5p, hsa-miR-3667-3p,
hsa-miR-4786-5p, hsa-miR-8073, hsa-miR-548ae-3p, hsa-miR-6753-5p, hsa-miR-5186, hsa-miR-6801-3p, hsa-miR-492, hsa-miR-1255a, hsa-miR-3614-3p, hsa-miR-1292-3p, hsa-miR-1183, hsa-miR-6852-5p, hsa-miR-550a-5p, hsa-miR-4687-3p, hsa-miR-3663-3p, hsa-miR-302c-3p, hsa-miR-4758-5p, hsa-miR-6727-3p, hsa-miR-4781-3p, hsa-miR-4768-3p, hsa-miR-1269b, hsa-miR-8081, hsa-miR-192-5p, hsa-miR-423-3p, hsa-miR-329-3p,
hsa-miR-4511, hsa-miR-6773-5p, hsa-miR-4476, hsa-miR-219b-5p, hsa-miR-4520-2-3p, hsa-miR-21-5p, hsa-miR-6843-3p, hsa-miR-582-3p, hsa-miR-1-3p, hsa-miR-98-5p, hsa-miR-4529-3p, hsa-miR-300, hsa-miR-4794, hsa-miR-3145-5p, hsa-miR-146b-5p, hsa-miR-6848-3p, hsa-miR-146b-3p, hsa-miR-5584-5p, hsa-miR-7850-5p, hsa-miR-4441, hsa-miR-101-3p, hsa-miR-564, hsa-miR-6761-5p, hsa-miR-193b-5p, hsa-miR-874-5p,
hsa-miR-3180-5p, hsa-miR-515-5p, hsa-miR-4676-5p, hsa-miR-338-3p, hsa-miR-6813-3p, hsa-miR-4468, hsa-miR-4725-3p, hsa-miR-7109-5p, hsa-miR-548ah-3p, hsa-miR-4253, hsa-miR-7106-5p, hsa-miR-1229-3p, hsa-miR-624-3p, hsa-miR-24-3p, hsa-miR-382-5p, hsa-miR-1249-5p, hsa-miR-6089, hsa-miR-6888-5p, hsa-miR-6773-3p, hsa-miR-488-3p, hsa-miR-6783-5p, hsa-miR-6780a-5p, hsa-miR-3153, hsa-miR-548l, hsa-miR-186-5p,
hsa-miR-15b-5p, hsa-miR-4649-5p, hsa-miR-627-5p, hsa-miR-6720-5p, hsa-let-7e-5p, hsa-miR-219a-2-3p, hsa-miR-548j-3p, hsa-miR-6739-3p, hsa-miR-548d-5p, hsa-miR-4773, hsa-miR-634, hsa-miR-320e, hsa-miR-377-3p, hsa-miR-485-3p, hsa-miR-363-3p, hsa-miR-1277-5p, hsa-miR-362-3p, hsa-miR-3136-3p, hsa-miR-181c-5p, hsa-miR-5588-3p, hsa-miR-1269a, hsa-miR-4715-3p, hsa-miR-4710, hsa-miR-520c-3p, hsa-miR-4295,
hsa-miR-548am-3p, hsa-miR-372-3p, hsa-miR-221-3p, hsa-miR-29b-2-5p, hsa-miR-766-3p, hsa-miR-607, hsa-miR-548a-5p, hsa-miR-4273, hsa-miR-6513-5p, hsa-miR-1278, hsa-miR-181a-5p, hsa-miR-4486, hsa-miR-640, hsa-miR-5197-3p, hsa-miR-520a-5p, hsa-miR-301b-3p, hsa-miR-6851-5p, hsa-miR-432-5p, hsa-miR-4735-3p, hsa-miR-3680-5p, hsa-miR-4769-3p, hsa-miR-6821-3p, hsa-miR-766-5p, hsa-miR-5688, hsa-miR-548j-5p,
hsa-miR-526b-5p, hsa-miR-6775-3p, hsa-miR-7160-5p, hsa-miR-598-3p, hsa-miR-22-3p, hsa-miR-937-5p, hsa-miR-1915-3p, hsa-let-7b-5p, hsa-miR-1250-3p, hsa-miR-6890-3p, hsa-miR-93-5p, hsa-miR-130b-5p, hsa-miR-548d-3p, hsa-miR-2116-5p, hsa-miR-1909-3p, hsa-miR-143-5p, hsa-miR-128-3p, hsa-miR-1233-5p, hsa-miR-6885-5p, hsa-miR-6844, hsa-miR-4684-5p, hsa-miR-302f, hsa-miR-1322, hsa-miR-181d-5p, hsa-miR-661,
hsa-miR-4455, hsa-miR-296-3p, hsa-miR-4433a-3p, hsa-miR-542-5p, hsa-miR-146a-5p, hsa-miR-761, hsa-miR-603, hsa-miR-4251, hsa-miR-3685, hsa-miR-6881-3p, hsa-miR-561-3p, hsa-miR-621, hsa-miR-548c-5p, hsa-miR-4487, hsa-miR-550a-3-5p, hsa-miR-4722-3p, hsa-miR-17-5p, hsa-miR-4736, hsa-miR-4668-5p, hsa-miR-548ap-5p, hsa-miR-4314, hsa-miR-6840-3p, hsa-miR-99a-3p, hsa-miR-6730-5p, hsa-miR-483-5p,
hsa-miR-6889-5p, hsa-miR-1294, hsa-miR-548e-3p, hsa-miR-6869-5p, hsa-miR-4669, hsa-miR-149-3p, hsa-miR-1253, hsa-miR-4666a-3p, hsa-miR-7-2-3p, hsa-miR-10a-5p, hsa-miR-3652, hsa-miR-4772-5p, hsa-miR-30b-5p, hsa-miR-496, hsa-miR-4719, hsa-miR-3189-3p, hsa-miR-4649-3p, hsa-miR-3689c, hsa-miR-5581-3p, hsa-miR-8054, hsa-miR-5196-3p, hsa-miR-18b-5p, hsa-miR-130a-3p, hsa-miR-7161-5p, hsa-miR-4666a-5p,
hsa-miR-4693-3p, hsa-let-7i-5p, hsa-miR-203a-5p, hsa-miR-525-5p, hsa-miR-3913-5p, hsa-miR-155-5p, hsa-miR-6764-5p, hsa-miR-3135b, hsa-miR-1271-3p, hsa-miR-6771-5p, hsa-miR-4732-5p, hsa-miR-6717-5p, hsa-miR-6880-5p, hsa-miR-6796-3p, hsa-miR-1207-5p, hsa-miR-6845-3p, hsa-miR-6743-5p, hsa-miR-1247-3p, hsa-miR-590-3p, hsa-miR-3155a, hsa-miR-542-3p, hsa-miR-4534, hsa-miR-5586-3p, hsa-miR-5009-3p, hsa-miR-4684-3p,
hsa-miR-30c-1-3p, hsa-miR-6889-3p, hsa-miR-6846-5p, hsa-miR-6795-5p, hsa-miR-6504-5p, hsa-miR-6887-3p, hsa-miR-4680-5p, hsa-miR-500b-3p, hsa-miR-218-5p, hsa-miR-532-5p, hsa-miR-4662a-3p, hsa-miR-4329, hsa-miR-129-5p, hsa-miR-16-5p, hsa-miR-4722-5p, hsa-miR-506-3p, hsa-miR-4714-5p, hsa-miR-5696, hsa-miR-4271, hsa-miR-8085, hsa-miR-1238-5p, hsa-miR-5681a, hsa-miR-320a-3p, hsa-miR-520b-3p, hsa-miR-3925-5p,
hsa-miR-6893-5p, hsa-miR-4270, hsa-miR-302a-3p, hsa-miR-4318, hsa-miR-550b-2-5p, hsa-miR-548w, hsa-miR-7974, hsa-miR-23c, hsa-miR-7154-3p, hsa-miR-216b-3p, hsa-miR-335-3p, hsa-miR-3194-3p, hsa-miR-6876-5p, hsa-miR-1306-5p, hsa-miR-6879-3p, hsa-miR-3132, hsa-miR-519b-3p, hsa-miR-513a-5p, hsa-miR-4641, hsa-miR-2113, hsa-miR-219b-3p, hsa-miR-583, hsa-miR-22-5p, hsa-miR-30b-3p, hsa-miR-197-3p,
hsa-miR-6886-3p, hsa-miR-6768-5p, hsa-miR-4677-5p, hsa-miR-23a-3p, hsa-miR-5697, hsa-miR-629-3p, hsa-miR-1343-3p, hsa-miR-3170, hsa-miR-6894-5p, hsa-miR-6848-5p, hsa-miR-4745-5p, hsa-miR-514a-5p, hsa-miR-6774-5p, hsa-miR-3155b, hsa-miR-520e-3p, hsa-miR-4751, hsa-miR-215-3p, hsa-miR-188-3p, hsa-miR-20a-5p, hsa-miR-4512, hsa-miR-107, hsa-miR-3675-3p, hsa-miR-4533, hsa-miR-3064-5p, hsa-miR-1236-3p,
hsa-miR-411-3p, hsa-miR-548aq-5p, hsa-miR-4262, hsa-miR-4490, hsa-miR-3122, hsa-miR-93-3p, hsa-miR-3185, hsa-miR-1827, hsa-miR-6810-3p, hsa-miR-6865-5p, hsa-miR-92a-2-5p, hsa-miR-6512-3p, hsa-miR-4790-3p, hsa-miR-520a-3p, hsa-miR-4310, hsa-miR-4785, hsa-miR-5693, hsa-miR-3622b-5p, hsa-miR-7153-5p, hsa-miR-181b-5p, hsa-miR-361-3p, hsa-miR-6722-3p, hsa-miR-4784, hsa-miR-6816-3p, hsa-miR-665,
hsa-miR-6757-5p, hsa-miR-520d-3p, hsa-miR-5189-3p, hsa-miR-6783-3p, hsa-miR-7160-3p, hsa-miR-5001-3p, hsa-miR-99b-3p, hsa-miR-4690-3p, hsa-miR-1273h-5p, hsa-miR-615-3p, hsa-miR-92a-1-5p, hsa-miR-31-5p, hsa-miR-3657, hsa-miR-1296-5p, hsa-miR-8087, hsa-miR-3663-5p, hsa-miR-4261, hsa-miR-548ak, hsa-miR-4633-5p, hsa-miR-7157-5p, hsa-miR-4423-3p, hsa-miR-5691, hsa-miR-6817-5p, hsa-miR-4478, hsa-miR-4695-5p,
hsa-miR-508-5p, hsa-miR-502-3p, hsa-miR-6825-5p, hsa-miR-7847-3p, hsa-miR-27b-3p, hsa-miR-4481, hsa-miR-30c-5p, hsa-miR-3160-3p, hsa-miR-3140-3p, hsa-miR-215-5p, hsa-miR-1272, hsa-miR-4755-3p, hsa-miR-4659a-5p, hsa-miR-205-3p, hsa-miR-7150, hsa-miR-4430, hsa-miR-656-3p, hsa-miR-216a-3p, hsa-miR-4279, hsa-miR-1233-3p, hsa-miR-142-5p, hsa-miR-3928-5p, hsa-miR-8485, hsa-miR-302e, hsa-miR-548ac,
hsa-miR-328-5p, hsa-miR-145-5p
